regulation of G2/M transition of mitotic cell cycle (GO:0010389)
Homo sapiens, miEAA, GO Annotations indirect mature

microRNAs (698):
hsa-let-7a-5p hsa-let-7b-5p hsa-let-7c-5p hsa-let-7d-5p hsa-let-7e-5p hsa-let-7f-5p hsa-let-7g-5p hsa-let-7i-5p hsa-miR-1-3p hsa-miR-1-5p hsa-miR-101-3p hsa-miR-103a-3p hsa-miR-105-5p hsa-miR-106a-3p hsa-miR-106a-5p hsa-miR-106b-5p hsa-miR-107 hsa-miR-10b-5p hsa-miR-1179 hsa-miR-1197 hsa-miR-1207-5p hsa-miR-122-5p hsa-miR-1226-3p hsa-miR-1226-5p hsa-miR-1229-3p
hsa-miR-1233-5p hsa-miR-1236-3p hsa-miR-1237-5p hsa-miR-124-3p hsa-miR-1248 hsa-miR-125a-3p hsa-miR-125a-5p hsa-miR-1260b hsa-miR-1266-3p hsa-miR-1267 hsa-miR-1273h-5p hsa-miR-1277-5p hsa-miR-1288-3p hsa-miR-129-1-3p hsa-miR-129-2-3p hsa-miR-129-5p hsa-miR-1290 hsa-miR-1293 hsa-miR-1295b-3p hsa-miR-1296-5p hsa-miR-1298-5p hsa-miR-1303 hsa-miR-1304-5p hsa-miR-1306-3p hsa-miR-1307-3p
hsa-miR-130a-3p hsa-miR-130b-3p hsa-miR-132-3p hsa-miR-1323 hsa-miR-133a-3p hsa-miR-1343-5p hsa-miR-137-3p hsa-miR-140-3p hsa-miR-145-5p hsa-miR-146a-5p hsa-miR-146b-5p hsa-miR-1471 hsa-miR-147a hsa-miR-148a-3p hsa-miR-148a-5p hsa-miR-148b-3p hsa-miR-149-3p hsa-miR-149-5p hsa-miR-150-5p hsa-miR-152-3p hsa-miR-1537-5p hsa-miR-154-5p hsa-miR-155-3p hsa-miR-155-5p hsa-miR-15a-3p
hsa-miR-15a-5p hsa-miR-15b-5p hsa-miR-16-5p hsa-miR-17-5p hsa-miR-181a-5p hsa-miR-182-5p hsa-miR-1825 hsa-miR-183-3p hsa-miR-183-5p hsa-miR-185-5p hsa-miR-186-5p hsa-miR-187-5p hsa-miR-18a-3p hsa-miR-1908-5p hsa-miR-1909-3p hsa-miR-191-5p hsa-miR-1910-3p hsa-miR-1911-3p hsa-miR-1914-5p hsa-miR-192-5p hsa-miR-193a-3p hsa-miR-193b-3p hsa-miR-195-3p hsa-miR-195-5p hsa-miR-196a-5p
hsa-miR-1972 hsa-miR-1976 hsa-miR-198 hsa-miR-200a-3p hsa-miR-200c-3p hsa-miR-202-3p hsa-miR-203a-3p hsa-miR-203a-5p hsa-miR-205-5p hsa-miR-2054 hsa-miR-206 hsa-miR-208a-3p hsa-miR-208b-3p hsa-miR-20a-5p hsa-miR-20b-3p hsa-miR-20b-5p hsa-miR-21-5p hsa-miR-211-3p hsa-miR-211-5p hsa-miR-2115-5p hsa-miR-2116-3p hsa-miR-2116-5p hsa-miR-212-3p hsa-miR-212-5p hsa-miR-214-3p
hsa-miR-214-5p hsa-miR-215-5p hsa-miR-216a-5p hsa-miR-216b-5p hsa-miR-218-5p hsa-miR-219a-2-3p hsa-miR-22-3p hsa-miR-22-5p hsa-miR-221-3p hsa-miR-222-3p hsa-miR-223-3p hsa-miR-2277-3p hsa-miR-2355-5p hsa-miR-23b-3p hsa-miR-24-3p hsa-miR-25-3p hsa-miR-2681-5p hsa-miR-2682-5p hsa-miR-26a-5p hsa-miR-26b-5p hsa-miR-28-5p hsa-miR-2909 hsa-miR-298 hsa-miR-299-5p hsa-miR-29a-3p
hsa-miR-29b-3p hsa-miR-29c-3p hsa-miR-301a-3p hsa-miR-301a-5p hsa-miR-301b-3p hsa-miR-301b-5p hsa-miR-302a-3p hsa-miR-302b-3p hsa-miR-302b-5p hsa-miR-302c-5p hsa-miR-302d-3p hsa-miR-302d-5p hsa-miR-302f hsa-miR-30a-3p hsa-miR-30b-3p hsa-miR-3125 hsa-miR-3127-5p hsa-miR-3130-5p hsa-miR-3133 hsa-miR-3135b hsa-miR-3137 hsa-miR-3138 hsa-miR-3139 hsa-miR-3150a-3p hsa-miR-3150b-3p
hsa-miR-3152-5p hsa-miR-3158-3p hsa-miR-3159 hsa-miR-3160-3p hsa-miR-3167 hsa-miR-3169 hsa-miR-3170 hsa-miR-3175 hsa-miR-3180 hsa-miR-3180-3p hsa-miR-3189-3p hsa-miR-3194-3p hsa-miR-3196 hsa-miR-32-5p hsa-miR-3202 hsa-miR-320a-3p hsa-miR-323a-5p hsa-miR-328-5p hsa-miR-329-3p hsa-miR-335-5p hsa-miR-340-5p hsa-miR-342-3p hsa-miR-345-3p hsa-miR-345-5p hsa-miR-34a-3p
hsa-miR-34a-5p hsa-miR-34b-3p hsa-miR-34b-5p hsa-miR-34c-5p hsa-miR-3606-3p hsa-miR-361-5p hsa-miR-3611 hsa-miR-3613-5p hsa-miR-3616-3p hsa-miR-3617-5p hsa-miR-3619-5p hsa-miR-362-3p hsa-miR-362-5p hsa-miR-3622b-5p hsa-miR-363-3p hsa-miR-3652 hsa-miR-3659 hsa-miR-365a-3p hsa-miR-365b-3p hsa-miR-3663-3p hsa-miR-3665 hsa-miR-3666 hsa-miR-3668 hsa-miR-367-3p hsa-miR-367-5p
hsa-miR-3671 hsa-miR-3672 hsa-miR-3685 hsa-miR-3688-5p hsa-miR-3689a-3p hsa-miR-3689b-3p hsa-miR-3689c hsa-miR-3689d hsa-miR-370-3p hsa-miR-3714 hsa-miR-371a-5p hsa-miR-371b-5p hsa-miR-372-3p hsa-miR-372-5p hsa-miR-373-3p hsa-miR-373-5p hsa-miR-375-3p hsa-miR-376a-3p hsa-miR-378a-3p hsa-miR-378a-5p hsa-miR-378j hsa-miR-384 hsa-miR-3910 hsa-miR-3911 hsa-miR-3915
hsa-miR-3916 hsa-miR-3918 hsa-miR-3922-5p hsa-miR-3926 hsa-miR-3927-3p hsa-miR-3928-3p hsa-miR-3929 hsa-miR-3934-5p hsa-miR-3937 hsa-miR-3941 hsa-miR-3973 hsa-miR-423-3p hsa-miR-424-5p hsa-miR-4254 hsa-miR-4255 hsa-miR-4256 hsa-miR-4257 hsa-miR-4260 hsa-miR-4265 hsa-miR-4267 hsa-miR-4268 hsa-miR-4270 hsa-miR-4281 hsa-miR-4284 hsa-miR-4289
hsa-miR-4290 hsa-miR-4291 hsa-miR-4295 hsa-miR-4296 hsa-miR-431-5p hsa-miR-4310 hsa-miR-4322 hsa-miR-4326 hsa-miR-4329 hsa-miR-4418 hsa-miR-4421 hsa-miR-4423-5p hsa-miR-4426 hsa-miR-4430 hsa-miR-4434 hsa-miR-4436a hsa-miR-4436b-3p hsa-miR-4441 hsa-miR-4446-3p hsa-miR-4448 hsa-miR-4455 hsa-miR-4458 hsa-miR-4476 hsa-miR-4478 hsa-miR-4482-5p
hsa-miR-4483 hsa-miR-4487 hsa-miR-4488 hsa-miR-4491 hsa-miR-4492 hsa-miR-4498 hsa-miR-449a hsa-miR-449b-3p hsa-miR-449b-5p hsa-miR-449c-5p hsa-miR-4500 hsa-miR-4504 hsa-miR-4505 hsa-miR-450a-2-3p hsa-miR-450b-3p hsa-miR-4516 hsa-miR-452-5p hsa-miR-4523 hsa-miR-4527 hsa-miR-4531 hsa-miR-4533 hsa-miR-4534 hsa-miR-4537 hsa-miR-454-3p hsa-miR-455-3p
hsa-miR-4632-5p hsa-miR-4633-3p hsa-miR-4638-5p hsa-miR-4643 hsa-miR-4645-5p hsa-miR-4647 hsa-miR-4648 hsa-miR-4650-3p hsa-miR-4654 hsa-miR-4657 hsa-miR-4658 hsa-miR-4659a-3p hsa-miR-4659b-3p hsa-miR-4662b hsa-miR-4668-5p hsa-miR-4673 hsa-miR-4677-5p hsa-miR-4680-3p hsa-miR-4681 hsa-miR-4682 hsa-miR-4689 hsa-miR-4690-3p hsa-miR-4693-3p hsa-miR-4695-3p hsa-miR-4697-5p
hsa-miR-4700-3p hsa-miR-4705 hsa-miR-4713-5p hsa-miR-4714-5p hsa-miR-4717-3p hsa-miR-4717-5p hsa-miR-4718 hsa-miR-4719 hsa-miR-4721 hsa-miR-4724-5p hsa-miR-4728-5p hsa-miR-4731-5p hsa-miR-4732-5p hsa-miR-4747-5p hsa-miR-4750-3p hsa-miR-4753-3p hsa-miR-4753-5p hsa-miR-4755-3p hsa-miR-4761-5p hsa-miR-4763-3p hsa-miR-4769-5p hsa-miR-4772-5p hsa-miR-4773 hsa-miR-4774-3p hsa-miR-4777-5p
hsa-miR-4778-3p hsa-miR-4782-5p hsa-miR-4784 hsa-miR-483-3p hsa-miR-485-5p hsa-miR-486-3p hsa-miR-486-5p hsa-miR-491-3p hsa-miR-491-5p hsa-miR-493-5p hsa-miR-494-3p hsa-miR-497-5p hsa-miR-498-5p hsa-miR-4999-5p hsa-miR-499a-5p hsa-miR-5000-3p hsa-miR-5001-5p hsa-miR-5008-5p hsa-miR-500b-3p hsa-miR-500b-5p hsa-miR-501-3p hsa-miR-502-3p hsa-miR-503-5p hsa-miR-504-3p hsa-miR-504-5p
hsa-miR-505-5p hsa-miR-506-3p hsa-miR-506-5p hsa-miR-5088-3p hsa-miR-5088-5p hsa-miR-509-3-5p hsa-miR-509-5p hsa-miR-5091 hsa-miR-512-5p hsa-miR-513a-3p hsa-miR-513b-3p hsa-miR-513c-3p hsa-miR-513c-5p hsa-miR-514b-5p hsa-miR-515-3p hsa-miR-5186 hsa-miR-518c-5p hsa-miR-518d-5p hsa-miR-518e-5p hsa-miR-518f-5p hsa-miR-5195-3p hsa-miR-5196-5p hsa-miR-5197-5p hsa-miR-519a-3p hsa-miR-519a-5p
hsa-miR-519b-3p hsa-miR-519b-5p hsa-miR-519c-3p hsa-miR-519c-5p hsa-miR-519d-3p hsa-miR-519e-3p hsa-miR-520a-3p hsa-miR-520b-3p hsa-miR-520c-5p hsa-miR-520h hsa-miR-522-5p hsa-miR-523-5p hsa-miR-524-5p hsa-miR-526a-5p hsa-miR-532-3p hsa-miR-539-5p hsa-miR-541-5p hsa-miR-542-3p hsa-miR-544b hsa-miR-545-3p hsa-miR-548a-5p hsa-miR-548ab hsa-miR-548ad-5p hsa-miR-548ae-5p hsa-miR-548ak
hsa-miR-548am-5p hsa-miR-548ap-5p hsa-miR-548aq-5p hsa-miR-548ar-5p hsa-miR-548as-5p hsa-miR-548au-5p hsa-miR-548av-5p hsa-miR-548ay-5p hsa-miR-548b-5p hsa-miR-548bb-5p hsa-miR-548c-3p hsa-miR-548c-5p hsa-miR-548d-5p hsa-miR-548e-3p hsa-miR-548h-5p hsa-miR-548i hsa-miR-548j-5p hsa-miR-548k hsa-miR-548m hsa-miR-548n hsa-miR-548o-3p hsa-miR-548o-5p hsa-miR-548v hsa-miR-548w hsa-miR-548y
hsa-miR-551b-5p hsa-miR-5571-5p hsa-miR-5572 hsa-miR-558 hsa-miR-5582-3p hsa-miR-5582-5p hsa-miR-5584-5p hsa-miR-5587-5p hsa-miR-559 hsa-miR-5591-3p hsa-miR-561-5p hsa-miR-567 hsa-miR-5681a hsa-miR-5682 hsa-miR-5685 hsa-miR-5691 hsa-miR-5699-3p hsa-miR-570-3p hsa-miR-5703 hsa-miR-5704 hsa-miR-5706 hsa-miR-572 hsa-miR-5739 hsa-miR-574-5p hsa-miR-576-5p
hsa-miR-578 hsa-miR-5787 hsa-miR-581 hsa-miR-582-5p hsa-miR-583 hsa-miR-589-3p hsa-miR-603 hsa-miR-607 hsa-miR-6074 hsa-miR-6089 hsa-miR-6124 hsa-miR-613 hsa-miR-6132 hsa-miR-615-3p hsa-miR-615-5p hsa-miR-616-3p hsa-miR-616-5p hsa-miR-619-3p hsa-miR-621 hsa-miR-622 hsa-miR-624-5p hsa-miR-637 hsa-miR-638 hsa-miR-639 hsa-miR-640
hsa-miR-641 hsa-miR-642a-3p hsa-miR-642b-3p hsa-miR-644a hsa-miR-645 hsa-miR-646 hsa-miR-6500-5p hsa-miR-6501-3p hsa-miR-6501-5p hsa-miR-6503-5p hsa-miR-6508-3p hsa-miR-6511a-5p hsa-miR-6513-3p hsa-miR-6515-3p hsa-miR-654-3p hsa-miR-657 hsa-miR-660-3p hsa-miR-660-5p hsa-miR-663a hsa-miR-665 hsa-miR-670-3p hsa-miR-6716-3p hsa-miR-6721-5p hsa-miR-6722-3p hsa-miR-6732-5p
hsa-miR-6734-5p hsa-miR-6735-5p hsa-miR-6736-3p hsa-miR-6737-5p hsa-miR-6740-5p hsa-miR-6741-3p hsa-miR-6748-3p hsa-miR-6749-5p hsa-miR-6752-3p hsa-miR-6752-5p hsa-miR-6753-3p hsa-miR-6753-5p hsa-miR-6754-5p hsa-miR-6757-3p hsa-miR-6759-5p hsa-miR-6761-5p hsa-miR-6763-5p hsa-miR-6765-3p hsa-miR-6765-5p hsa-miR-6778-3p hsa-miR-6778-5p hsa-miR-6779-3p hsa-miR-6779-5p hsa-miR-6780a-5p hsa-miR-6782-3p
hsa-miR-6785-5p hsa-miR-6787-5p hsa-miR-6790-3p hsa-miR-6790-5p hsa-miR-6791-3p hsa-miR-6795-5p hsa-miR-6796-5p hsa-miR-6798-5p hsa-miR-6799-5p hsa-miR-6800-5p hsa-miR-6801-5p hsa-miR-6802-5p hsa-miR-6803-3p hsa-miR-6804-3p hsa-miR-6804-5p hsa-miR-6805-3p hsa-miR-6805-5p hsa-miR-6809-3p hsa-miR-6812-5p hsa-miR-6815-5p hsa-miR-6816-5p hsa-miR-6818-5p hsa-miR-6819-5p hsa-miR-6821-3p hsa-miR-6825-5p
hsa-miR-6827-5p hsa-miR-6828-3p hsa-miR-6829-3p hsa-miR-6831-5p hsa-miR-6832-5p hsa-miR-6834-5p hsa-miR-6836-3p hsa-miR-6836-5p hsa-miR-6838-5p hsa-miR-6839-5p hsa-miR-6841-5p hsa-miR-6842-5p hsa-miR-6847-5p hsa-miR-6849-3p hsa-miR-6851-5p hsa-miR-6854-5p hsa-miR-6855-5p hsa-miR-6856-3p hsa-miR-6858-5p hsa-miR-6859-5p hsa-miR-6864-3p hsa-miR-6865-5p hsa-miR-6868-5p hsa-miR-6871-3p hsa-miR-6872-3p
hsa-miR-6873-5p hsa-miR-6874-5p hsa-miR-6876-5p hsa-miR-6878-3p hsa-miR-6879-5p hsa-miR-6880-5p hsa-miR-6882-3p hsa-miR-6883-5p hsa-miR-6884-5p hsa-miR-6885-5p hsa-miR-6886-3p hsa-miR-6887-3p hsa-miR-6887-5p hsa-miR-6893-3p hsa-miR-6894-5p hsa-miR-708-5p hsa-miR-7107-3p hsa-miR-7109-5p hsa-miR-711 hsa-miR-7110-5p hsa-miR-7151-3p hsa-miR-7152-5p hsa-miR-7154-3p hsa-miR-7157-5p hsa-miR-7162-3p
hsa-miR-744-3p hsa-miR-760 hsa-miR-761 hsa-miR-762 hsa-miR-764 hsa-miR-765 hsa-miR-766-3p hsa-miR-766-5p hsa-miR-767-3p hsa-miR-767-5p hsa-miR-769-3p hsa-miR-7704 hsa-miR-7843-5p hsa-miR-7847-3p hsa-miR-7849-3p hsa-miR-7853-5p hsa-miR-7855-5p hsa-miR-7974 hsa-miR-7976 hsa-miR-7977 hsa-miR-8054 hsa-miR-8064 hsa-miR-8071 hsa-miR-8076 hsa-miR-8078
hsa-miR-8082 hsa-miR-8485 hsa-miR-873-3p hsa-miR-873-5p hsa-miR-876-5p hsa-miR-877-5p hsa-miR-885-3p hsa-miR-885-5p hsa-miR-888-5p hsa-miR-891a-3p hsa-miR-892b hsa-miR-892c-5p hsa-miR-922 hsa-miR-92a-3p hsa-miR-92b-3p hsa-miR-93-3p hsa-miR-93-5p hsa-miR-938 hsa-miR-939-5p hsa-miR-942-5p hsa-miR-95-3p hsa-miR-96-5p hsa-miR-98-5p
